# ureidoglycolate lyase activity

Organism: Candida albicans SC5314
Source: Gene Ontology annotations
Aspect: molecular function
Evidence codes: IBA biological aspect of ancestor

Catalysis of the reaction: (S)-ureidoglycolate = glyoxylate + urea.

Genes annotated directly (1):
- CAALFM_C404270WA (ureidoglycolate hydrolase): enables, IBA

Identifier: GO:0050385
Parent terms: is a amidine-lyase activity
